Organism: Macaca mulatta
Source: Gene Ontology annotations
Aspect: molecular function
Evidence codes: IEA electronic annotation

Genes annotated directly (1):
- POT1 (protection of telomeres 1): enables, IEA

GO term: G-rich single-stranded DNA binding
Binding to G-rich, single-stranded DNA.
Identifier: GO:1990955
Parent terms: is a single-stranded DNA binding
